# regulation of septation initiation signaling

Organism: Schizosaccharomyces pombe
Source: Gene Ontology annotations
Aspect: biological process
Evidence codes: EXP inferred from experiment; IMP mutant phenotype; NAS non-traceable author statement

Any process that modulates the frequency, rate or extent of septation initiation signaling.

Genes annotated directly (5):
- ppb1 (calcium-dependent serine/threonine protein phosphatase calcineurin catalytic subunit Ppb1): involved in, IMP PMID:12354095
- byr4 (two-component GAP Byr4): involved in, NAS PMID:9203579
- ppa2 (serine/threonine protein phosphatase PP2A catalytic subunit Ppa2): involved in, EXP PMID:22267499
- cdc16 (two-component GAP Cdc16): involved in, NAS PMID:9203579
- ypa2 (serine/threonine-protein phosphatase 2A activator 2): involved in, EXP PMID:22267499

Complexes and other annotated entities (1):
- GTPase-activating BFA1-BUB2 complex: involved in, NAS PMID:9203579

Further genes annotated to more specific terms (19):
cdc2, sid4, hhp1, ppa3, csc4, clp1, csc3, par2, plo1, fin1, pab1, etd1, csc2, csc1, dnt1, dma1, hhp2, paa1, par1

Identifier: GO:0031029
Synonyms: regulation of septation initiation network; regulation of septation initiation signalling
Parent terms: is a regulation of small GTPase mediated signal transduction
Regulates: regulates septation initiation signaling
Child terms with annotated genes: negative regulation of septation initiation signaling (17); positive regulation of septation initiation signaling (5)
